PMC8044356-Table 1.docx-0-PIM1 PIM1
Homo sapiens, Enrichr library Rummagene kinases

Study: PMC8044356
Set type: gene sets mined from supplementary tables of open-access papers
Resource: https://rummagene.com/

Genes (64):
- PMS1 (PMS1 homolog 1, mismatch repair system component)
- PMS2 (PMS1 homolog 2, mismatch repair system component)
- POLD1 (DNA polymerase delta 1, catalytic subunit)
- POLE (DNA polymerase epsilon, catalytic subunit)
- POLQ (DNA polymerase theta)
- PPARG (peroxisome proliferator activated receptor gamma)
- PPM1D (protein phosphatase, Mg2+/Mn2+ dependent 1D)
- PPP2R1A (protein phosphatase 2 scaffold subunit Aalpha)
- PPP2R2A (protein phosphatase 2 regulatory subunit Balpha)
- PRDM1 (PR/SET domain 1)
- PRF1 (perforin 1)
- PRKAR1A (protein kinase cAMP-dependent type I regulatory subunit alpha)
- PRKCI (protein kinase C iota)
- PRX (periaxin)
- PTCH1 (patched 1)
- PTEN (phosphatase and tensin homolog)
- PTK6 (protein tyrosine kinase 6)
- PTPN11 (protein tyrosine phosphatase non-receptor type 11)
- PTPRD (protein tyrosine phosphatase receptor type D)
- PTPRK (protein tyrosine phosphatase receptor type K)
- PTPRO (protein tyrosine phosphatase receptor type O)
- PTPRT (protein tyrosine phosphatase receptor type T)
- QKI (QKI, KH domain containing RNA binding)
- RAC1 (Rac family small GTPase 1)
- RAD21 (RAD21 cohesin complex component)
- RAD50 (RAD50 double strand break repair protein)
- RAD51 (RAD51 recombinase)
- RAD51B (RAD51 paralog B)
- RAD51C (RAD51 paralog C)
- RAD51D (RAD51 paralog D)
- RAD52 (RAD52 DNA repair protein)
- RAD54L (RAD54 like)
- RAF1 (Raf-1 proto-oncogene, serine/threonine kinase)
- RARA (retinoic acid receptor alpha)
- RB1 (RB transcriptional corepressor 1)
- RBM10 (RNA binding motif protein 10)
- RECQL (RecQ like helicase)
- RECQL4 (RecQ like helicase 4)
- REL (REL proto-oncogene, NF-kB subunit)
- RET (ret proto-oncogene)
- RICTOR (RPTOR independent companion of MTOR complex 2)
- RNF43 (ring finger protein 43)
- ROS1 (ROS proto-oncogene 1, receptor tyrosine kinase)
- RPA1 (replication protein A1)
- RPA2 (replication protein A2)
- RPA3 (replication protein A3)
- RPL22 (ribosomal protein L22)
- RPL5 (ribosomal protein L5)
- RPTOR (regulatory associated protein of MTOR complex 1)
- RUNX1 (RUNX family transcription factor 1)
- SDHA (succinate dehydrogenase complex flavoprotein subunit A)
- SDHB (succinate dehydrogenase complex iron sulfur subunit B)
- SDHC (succinate dehydrogenase complex subunit C)
- SDHD (succinate dehydrogenase complex subunit D)
- SETBP1 (SET binding protein 1)
- SETD2 (SET domain containing 2, histone lysine methyltransferase)
- SF3B1 (splicing factor 3b subunit 1)
- SGK1 (serum/glucocorticoid regulated kinase 1)
- SH2D1A (SH2 domain containing 1A)
- SIK1 (salt inducible kinase 1)
- SIN3A (SIN3 transcription regulator family member A)
- SLAMF7 (SLAM family member 7)
- SMAD2 (SMAD family member 2)
- SMAD4 (SMAD family member 4)
